Gene set: RabGAP TBC
Species: Homo sapiens
Database: Enrichr library Pfam InterPro Domains
Set type: genes whose proteins contain a domain or belong to a family
Resource: ftp://ftp.ebi.ac.uk/pub/databases/interpro/

Genes (39):
- EVI5 (ecotropic viral integration site 5)
- EVI5L (ecotropic viral integration site 5 like)
- GRTP1 (growth hormone regulated TBC protein 1)
- IPR000195
- LOC729837
- RABGAP1 (RAB GTPase activating protein 1)
- RABGAP1L (RAB GTPase activating protein 1 like)
- SGSM1 (small G protein signaling modulator 1)
- SGSM2 (small G protein signaling modulator 2)
- SGSM3 (small G protein signaling modulator 3)
- TBC1D1 (TBC1 domain family member 1)
- TBC1D10A (TBC1 domain family member 10A)
- TBC1D10B (TBC1 domain family member 10B)
- TBC1D10C (TBC1 domain family member 10C)
- TBC1D12 (TBC1 domain family member 12)
- TBC1D14 (TBC1 domain family member 14)
- TBC1D15 (TBC1 domain family member 15)
- TBC1D16 (TBC1 domain family member 16)
- TBC1D17 (TBC1 domain family member 17)
- TBC1D2 (TBC1 domain family member 2)
- TBC1D20 (TBC1 domain family member 20)
- TBC1D22A (TBC1 domain family member 22A)
- TBC1D22B (TBC1 domain family member 22B)
- TBC1D24 (TBC1 domain family member 24)
- TBC1D25 (TBC1 domain family member 25)
- TBC1D26 (TBC1 domain family member 26)
- TBC1D2B (TBC1 domain family member 2B)
- TBC1D3 (TBC1 domain family member 3)
- TBC1D30 (TBC1 domain family member 30)
- TBC1D3E (TBC1 domain family member 3E)
- TBC1D3G (TBC1 domain family member 3G)
- TBC1D3I (TBC1 domain family member 3I)
- TBC1D4 (TBC1 domain family member 4)
- TBC1D5 (TBC1 domain family member 5)
- TBC1D8 (TBC1 domain family member 8)
- TBC1D9 (TBC1 domain family member 9)
- TBC1D9B (TBC1 domain family member 9B)
- TBCK (TBC1 domain containing kinase)
- USP6 (ubiquitin specific peptidase 6)
